PMC5127598 F5
Homo sapiens, Enrichr library PFOCR Pathways 2023

Study: PMC5127598
Set type: genes read from a pathway figure of a published paper
Resource: https://pfocr.wikipathways.org/

Genes (15):
ATM, ATR, BID, CASP3, CASP9, CDK2, COP1, FAS, IGFBP3, MDM2, MYC, PIGS, PTEN, SIAH1, TSC2
